Relations of Homo sapiens IFIT3 in curated interaction databases, through Pathway Commons

IFIT3 interacts with A2M (IntAct/BioGRID) [PMID 21163940]; APOE (IntAct/BioGRID) [PMID 21163940]; APP (IntAct/BioGRID) [PMID 21163940]; ATP1A2 (IntAct/BioGRID) [PMID 30021884]; CDC37 (IntAct/BioGRID) [PMID 21163940]; CGAS (BioGRID) [PMID 30471916]; COPS5 (IntAct/DIP) [PMID 17050680]; CYP2C8 (BioGRID) [PMID 21163940]; DEUP1 (IntAct/BioGRID/HPRD) [PMID 16189514, 25416956]; DSP (IntAct/BioGRID) [PMID 21642987]; ECSIT (BioGRID) [PMID 21163940]; FANCA (BioGRID) [PMID 14499622]; HAUS1 (IntAct/BioGRID) [PMID 25416956]; HNRNPA1 (IntAct/BioGRID) [PMID 21642987]; HNRNPA2B1 (IntAct/BioGRID) [PMID 21642987]; HNRNPA3 (IntAct/BioGRID) [PMID 21642987]; HNRNPAB (IntAct/BioGRID) [PMID 21642987]; HNRNPD (IntAct/BioGRID) [PMID 21642987]; HNRNPDL (IntAct/BioGRID) [PMID 21642987]; HNRNPL (IntAct/BioGRID) [PMID 21642987]; HNRNPU (IntAct/BioGRID) [PMID 21642987]; HSPA1B (IntAct) [PMID 30833792]; HULC (BioGRID) [PMID 32572027]; IFIT1 (IntAct/BioGRID/HPRD) [PMID 16189514, 21516116, 21642987, 25416956, 27107012, 30833792 and 1 more]; IFIT1B (IntAct/BioGRID) [PMID 21642987, 32296183].
IFIT3 interacts with IFIT2 (IntAct/BioGRID/HPRD) [PMID 16189514, 21642987, 28514442, 31515488, 32296183, 33961781]; IFIT5 (IntAct/BioGRID) [PMID 21163940, 21642987]; IFNA14 (IntAct/BioGRID) [PMID 26186194, 28514442, 33961781]; IFNA2 (IntAct/BioGRID) [PMID 26186194, 28514442, 33961781]; IFNA21 (IntAct/BioGRID) [PMID 28514442, 33961781]; IFNA5 (BioGRID) [PMID 26186194]; IFNA7 (BioGRID) [PMID 33961781]; IFNA8 (IntAct/BioGRID) [PMID 26186194, 28514442, 33961781]; IKBKE (BioGRID) [PMID 21813773]; ILF3 (IntAct/BioGRID) [PMID 21642987]; ISG15 (BioGRID) [PMID 16009940]; LONP1 (IntAct/BioGRID) [PMID 21163940]; LVRN (IntAct/BioGRID) [PMID 25416956]; MAST1 (IntAct/BioGRID) [PMID 21163940]; MAVS (BioGRID) [PMID 21813773]; MOV10 (IntAct/BioGRID) [PMID 21642987]; MYH2 (IntAct/BioGRID) [PMID 30833792]; NCL (IntAct/BioGRID) [PMID 21642987]; PABPC1 (IntAct/BioGRID) [PMID 21642987]; PABPC4 (IntAct/BioGRID) [PMID 21642987]; PHACTR4 (IntAct/BioGRID) [PMID 28514442, 33961781]; PSEN2 (BioGRID) [PMID 21163940]; PYCR1 (IntAct/BioGRID) [PMID 30833792]; RAD23A (IntAct/BioGRID) [PMID 21163940]; RBMX (IntAct/BioGRID) [PMID 21642987].
IFIT3 interacts with RIGI (BioGRID) [PMID 21813773]; RIOK1 (BioGRID) [PMID 21081503]; RNF32 (BioGRID) [PMID 21163940]; SAP25 (BioGRID) [PMID 16449650]; SF3B3 (IntAct/BioGRID) [PMID 21642987]; SNRNP70 (IntAct/BioGRID) [PMID 21642987]; SNRPA (IntAct/BioGRID) [PMID 21642987]; SNRPA1 (IntAct/BioGRID) [PMID 21642987]; SNRPB (IntAct/BioGRID) [PMID 21642987]; SNRPB2 (IntAct/BioGRID) [PMID 21642987]; SNRPC (IntAct/BioGRID) [PMID 21642987]; SNRPD1 (BioGRID) [PMID 21642987]; SNRPD2 (IntAct/BioGRID) [PMID 21642987]; SNRPD3 (IntAct/BioGRID) [PMID 21642987]; SNRPE (IntAct/BioGRID) [PMID 21642987]; SNRPF (IntAct/BioGRID) [PMID 21642987]; SRSF3 (IntAct) [PMID 21642987]; SRSF7 (IntAct) [PMID 21642987]; SSB (IntAct/BioGRID) [PMID 21642987]; TAGLN (IntAct) [PMID 32774160]; TBK1 (BioGRID) [PMID 21813773]; TMEM183A (IntAct/BioGRID) [PMID 25416956, 30833792, 32296183]; TPM1 (IntAct/BioGRID) [PMID 25910212]; TPM3 (IntAct/BioGRID) [PMID 21516116, 25416956, 25910212]; TRADD (BioGRID) [PMID 21813773].
IFIT3 interacts with TRAF2 (BioGRID) [PMID 21813773]; TRAF3 (BioGRID) [PMID 21813773]; TRAF6 (BioGRID) [PMID 21813773]; TRIM67 (BioGRID) [PMID 36215168]; TXN (IntAct/BioGRID) [PMID 21642987]; YBX1 (IntAct/BioGRID) [PMID 21642987]; YBX3 (IntAct/BioGRID) [PMID 21642987].